Organism: Homo sapiens
Source: Harmonizome dataset Reactome Pathways 2024
Set type: pathway
Association: protein-pathway associations from curated pathways
Measurement: association by literature curation

Genes (113):
DDOST FAU RPL10 RPL10A RPL10L RPL11 RPL12 RPL13 RPL13A RPL14 RPL15 RPL17 RPL18 RPL18A RPL19 RPL21 RPL22 RPL22L1 RPL23 RPL23A RPL24 RPL26 RPL26L1 RPL27 RPL27A
RPL28 RPL29 RPL3 RPL30 RPL31 RPL32 RPL34 RPL35 RPL35A RPL36 RPL36A RPL36AL RPL37 RPL37A RPL38 RPL39 RPL39L RPL3L RPL4 RPL41 RPL5 RPL6 RPL7 RPL7A RPL8
RPL9 RPLP0 RPLP1 RPLP2 RPN1 RPN2 RPS10 RPS11 RPS12 RPS13 RPS14 RPS15 RPS15A RPS16 RPS17 RPS18 RPS19 RPS2 RPS20 RPS21 RPS23 RPS24 RPS25 RPS26 RPS27
RPS27A RPS27L RPS28 RPS29 RPS3 RPS3A RPS4X RPS4Y1 RPS4Y2 RPS5 RPS6 RPS7 RPS8 RPS9 RPSA SEC11A SEC11C SEC61A1 SEC61A2 SEC61B SEC61G SPCS1 SPCS2 SPCS3 SRP14
SRP19 SRP54 SRP68 SRP72 SRP9 SRPRA SRPRB SSR1 SSR2 SSR3 SSR4 TRAM1 UBA52

Gene set: SRP-dependent cotranslational protein targeting to membrane
The targeting of proteins to a membrane that occurs during translation and is dependent upon two key components, the signal-recognition particle (SRP) and the SRP receptor. SRP is a cytosolic particle that transiently binds to the endoplasmic reticulum (ER) signal sequence in a nascent protein, to the large ribosomal unit, and to the SRP receptor in the ER membrane. (Gene Ontology, GO_0006614)
Link: https://reactome.org/PathwayBrowser/#/R-HSA-1799339
